Organism: Schizosaccharomyces pombe
Source: PomBase single-locus phenotype annotations

Genes whose perturbation gives this phenotype (18):
- brl2 (histone H2B-K119 ubiquitin ligase complex (HULC) subunit, ubiquitin-protein ligase E3 Brl2): brl2delta (deletion, reporter gene assay) PMID:29899117
- ccp1 (CENP-A histone disassembly chaperone Ccp1): ccp1delta (deletion, reporter gene assay) PMID:29899117
- dpb3 (DNA polymerase epsilon Dpb3): dpb3delta (deletion, Flow cytometry data) PMID:38479839
- dpb4 (DNA polymerase epsilon subunit Dpb4): dpb4delta (deletion, Flow cytometry data) PMID:38479839
- epe1 (Jmjc domain-containing protein Epe1): epe1delta (deletion, Chromatin immunoprecipitation experiment) PMID:31883795
- gar2 (nucleolin): gar2delta (deletion, reporter gene assay) PMID:29899117
- hht3 (histone H3 h3.3): hht3-K9R (amino_acid_mutation, Not assayed or wild type, Flow cytometry data) PMID:38479839
- hip1 (histone chaperone Hip1): hip1delta (deletion, reporter gene assay) PMID:29899117
- lsd1 (histone demethylase SWIRM1): lsd1-deltaHMG (partial_amino_acid_deletion, Knockdown, reporter gene assay) PMID:32295063
- lsd2 (histone demethylase SWIRM2): lsd2-deltaC (partial_amino_acid_deletion, Knockdown, reporter gene assay) PMID:32295063
- mcm2 (MCM DNA helicase complex subunit Mcm2): mcm2-2a (amino_acid_mutation, Not assayed or wild type, reporter gene assay) PMID:41786738; mcm2-2a (amino_acid_mutation, Not assayed or wild type, Flow cytometry data) PMID:38479839; mcm2-G221L (amino_acid_mutation, Not assayed or wild type, reporter gene assay) PMID:39094566; 1 more
- mrc1 (claspin): mrc1delta (deletion, reporter gene assay) PMID:41786738; mrc1-M755A,F758A (amino_acid_mutation, Not assayed or wild type, reporter gene assay) PMID:39094570; mrc1delta795-826 (partial_amino_acid_deletion, Not assayed or wild type, reporter gene assay) PMID:39094566; 5 more
- nap2 (nucleosome assembly protein Nap2): nap2delta (deletion, reporter gene assay) PMID:29899117
- pcf1 (histone H3-H4 chaperone, CAF assembly factor (CAF-1) complex subunit A Pcf1): pcf1delta (deletion, reporter gene assay) PMID:29899117
- pob3 (histone H2A-H2B chaperone, FACT complex subunit Pob3): pob3delta (deletion, Flow cytometry data) PMID:38479839
- slm9 (histone H3.3-H4 chaperone, HIR complex WD repeat subunit Hip2): slm9delta (deletion, reporter gene assay) PMID:29899117
- swi1 (replication fork protection complex subunit Swi1): swi1delta (deletion, reporter gene assay) PMID:39094566
- swi3 (replication fork protection complex subunit Swi3): swi3delta (deletion, reporter gene assay) PMID:39094566

Phenotype: decreased epigenetic heterochromatin inheritance
A phenotype in which a region of the genome that is normally stably assembled and maintained as heterochromatin over successive generations retains heterochromatic structure for fewer generations than normal.
Identifier: FYPO:0007478
Synonyms: decreased epigenetic heterochromatin propagation; epigenetic inheritance of heterochromatin; reduced epigenetic heterochromatin inheritance
Parent terms: is a abnormal epigenetic heterochromatin inheritance
